Organism: Homo sapiens
Source: miEAA, NPInter mature

microRNAs (4):
hsa-miR-7-2-3p hsa-miR-31-5p hsa-miR-145-3p hsa-miR-532-3p

microRNA set: RP13-439H18.4
